Organism: Mus musculus
Source: MSigDB 2026.2.Mm, Mammalian Phenotype Ontology

Members (127):
- Foxc1 (forkhead box C1)
- Mir140 (microRNA 140)
- Pole3 (polymerase (DNA directed), epsilon 3 (p17 subunit))
- Fgfr3 (fibroblast growth factor receptor 3)
- Amer1 (APC membrane recruitment 1)
- Suco (SUN domain containing ossification factor)
- Dmp1 (dentin matrix protein 1)
- Stag1 (STAG1 cohesin complex component)
- Twsg1 (twisted gastrulation BMP signaling modulator 1)
- Tnni2 (troponin I, skeletal, fast 2)
- Slc34a1 (solute carrier family 34 (sodium phosphate), member 1)
- Ehmt1 (euchromatic histone methyltransferase 1)
- Col2a1 (collagen, type II, alpha 1)
- Plk2 (polo like kinase 2)
- Mia3 (MIA SH3 domain ER export factor 3)
- Lrp6 (low density lipoprotein receptor-related protein 6)
- Tent5a (terminal nucleotidyltransferase 5A)
- Sp3 (trans-acting transcription factor 3)
- Cbfb (core binding factor beta)
- Rpl29 (ribosomal protein L29)
- Ghr (growth hormone receptor)
- Mmp9 (matrix metallopeptidase 9)
- Asap1 (ArfGAP with SH3 domain, ankyrin repeat and PH domain1)
- Kat6b (K(lysine) acetyltransferase 6B)
- Aff3 (AF4/FMR2 family, member 3)
- Igf1 (insulin-like growth factor 1)
- Bmpr2 (bone morphogenetic protein receptor type 2)
- Csf1r (colony stimulating factor 1 receptor)
- Tmco1 (transmembrane and coiled-coil domains 1)
- Ihh (Indian hedgehog)
- Fgf9 (fibroblast growth factor 9)
- Phf20 (PHD finger protein 20)
- Gskip (GSK3B interacting protein)
- Foxn3 (forkhead box N3)
- Cdkn1c (cyclin dependent kinase inhibitor 1C)
- Pax8 (paired box 8)
- Lrp5 (low density lipoprotein receptor-related protein 5)
- Irf6 (interferon regulatory factor 6)
- Mmp14 (matrix metallopeptidase 14 (membrane-inserted))
- Sfrp2 (secreted frizzled-related protein 2)
- Evc (EvC ciliary complex subunit 1)
- Lmnb1 (lamin B1)
- Itgb1bp1 (integrin beta 1 binding protein 1)
- Dlx5 (distal-less homeobox 5)
- Ndst1 (N-deacetylase/N-sulfotransferase (heparan glucosaminyl) 1)
- Alkbh1 (alkB homolog 1, histone H2A dioxygenase)
- Gsk3b (glycogen synthase kinase 3 beta)
- Zfhx4 (zinc finger homeodomain 4)
- Tbx15 (T-box 15)
- Cbs (cystathionine beta-synthase)
- Crebbp (CREB binding protein)
- Tshr (thyroid stimulating hormone receptor)
- Runx2 (runt related transcription factor 2)
- Fuz (fuzzy planar cell polarity protein)
- Pex7 (peroxisomal biogenesis factor 7)
- Trps1 (transcriptional repressor GATA binding 1)
- Prrx1 (paired related homeobox 1)
- Cilk1 (ciliogenesis associated kinase 1)
- Megf8 (multiple EGF-like-domains 8)
- Flnb (filamin, beta)
- Gli2 (GLI-Kruppel family member GLI2)
- Usp1 (ubiquitin specific peptidase 1)
- Nipbl (NIPBL cohesin loading factor)
- Prdm5 (PR domain containing 5)
- Lasp1 (LIM and SH3 protein 1)
- Intu (inturned planar cell polarity protein)
- Runx3 (runt related transcription factor 3)
- Clec11a (C-type lectin domain family 11, member a)
- Mettl5 (methyltransferase 5, N6-adenosine)
- Fgfr2 (fibroblast growth factor receptor 2)
- Npr3 (natriuretic peptide receptor 3)
- Ccn2 (cellular communication network factor 2)
- Hells (helicase, lymphoid specific)
- Kdm6b (KDM1 lysine (K)-specific demethylase 6B)
- Dusp6 (dual specificity phosphatase 6)
- Mecom (MDS1 and EVI1 complex locus)
- Nfix (nuclear factor I/X)
- Mmp13 (matrix metallopeptidase 13)
- Tcof1 (treacle ribosome biogenesis factor 1)
- Prkar1a (protein kinase, cAMP dependent regulatory, type I, alpha)
- Pds5a (PDS5 cohesin associated factor A)
- Bmp7 (bone morphogenetic protein 7)
- Smpd3 (sphingomyelin phosphodiesterase 3, neutral)
- Csgalnact1 (chondroitin sulfate N-acetylgalactosaminyltransferase 1)
- Fgf18 (fibroblast growth factor 18)
- Lnpk (lunapark, ER junction formation factor)
- Ryr1 (ryanodine receptor 1, skeletal muscle)
- Inpp5e (inositol polyphosphate-5-phosphatase E)
- Slc26a2 (solute carrier family 26 (sulfate transporter), member 2)
- Chuk (conserved helix-loop-helix ubiquitous kinase)
- Pkd1 (polycystin 1, transient receptor potential channel interacting)
- Col1a1 (collagen, type I, alpha 1)
- Utf1 (undifferentiated embryonic cell transcription factor 1)
- En1 (engrailed 1)
- Wnt5a (WNT family member 5A)
- Sik3 (SIK family kinase 3)
- Pappa (pregnancy-associated plasma protein A)
- Fosl2 (fos-like antigen 2)
- Fgfrl1 (fibroblast growth factor receptor-like 1)
- Pkdcc (protein kinase domain containing, cytoplasmic)
- Prlr (prolactin receptor)
- Gdf5 (growth differentiation factor 5)
- Dhrs3 (dehydrogenase/reductase 3)
- Igf2 (insulin-like growth factor 2)
- Ibsp (integrin binding sialoprotein)
- Arb2a (ARB2 cotranscriptional regulator A)
- Ccn3 (cellular communication network factor 3)
- Pex2 (peroxisomal biogenesis factor 2)
- Pds5b (PDS5 cohesin associated factor B)
- Thra (thyroid hormone receptor alpha)
- Hspg2 (perlecan (heparan sulfate proteoglycan 2))
- Tmem119 (transmembrane protein 119)
- Zeb1 (zinc finger E-box binding homeobox 1)
- Ror2 (receptor tyrosine kinase-like orphan receptor 2)
- Tmem107 (transmembrane protein 107)
- Casr (calcium-sensing receptor)
- Casp3 (caspase 3)
- Hoxd13 (homeobox D13)
- Cant1 (calcium activated nucleotidase 1)
- Tab1 (TGF-beta activated kinase 1/MAP3K7 binding protein 1)
- Prickle1 (prickle planar cell polarity protein 1)
- Mgat2 (mannoside acetylglucosaminyltransferase 2)
- Erf (Ets2 repressor factor)
- P3h1 (prolyl 3-hydroxylase 1)
- Igf1r (insulin-like growth factor I receptor)
- Gja1 (gap junction protein, alpha 1)
- Src (src proto-oncogene, non-receptor tyrosine kinase)

Set: MP_DELAYED_BONE_OSSIFICATION
late onset of the formation of bone
Exact source: MP:0000060
